# ZXDA (zinc finger X-linked duplicated A)

Organism: Homo sapiens
Source: ChEA3 tissue library, all tissues
Content: genes co-expressed with the factor in samples of this tissue

Co-expressed genes (300):
YBX1P4, RP11-475I24.1, REM2, RP5-1147A1.1, SMCR8, RP1-39G22.4, ESYT2, TRAPPC10, ATXN1L, RP11-413E6.11, PCNPP3, RP4-607J2.1, PPTC7, AVPR2, RNF169, RP11-403B2.10, RP11-430C7.2, ZXDB, ZNF837, DUXAP7, KLF13, TIGD7, PARVB, AC098831.4, YY1AP1,
CCNQ, ASB7, RP11-136I13.1, USP24, HIVEP2, CYTH1, LINC02693, PHB1P12, MED13L, KDM2A, KHNYN, PCDHA8, VAC14, ELK4, PIP5K1A, BRINP2, ATG16L1, CCDC71, TPT1, CDKN1B, JAK1, WDR81, YPEL2, VPS13C, ZNF831,
BLTP2, PIM3, TCN1, RP11-346C16.1, FAM53B, ETS1, RABGGTB, NXPH2, DOCK10, PRKCH, SP1, HERPUD1, SUN2, MEF2D, PDE4D, CCDC88C, IKZF1, NLRC5, MBNL1, ATP11B, RNF19A, AHNAK, DOCK2, C2orf66, ATXN7,
CYLD, MAP3K2, BCL2, PPAN-P2RY11, SETD1B, RIC1, AC073410.1, TRIP12, PPP1R15B, CELF1, AMER1, UBTF, ELF4, HIPK1, CH507-42P11.8, PER1, SLK, MCL1, MAP3K1, BTBD10P2, CTB-133G6.1, JADE2, NUP153, RAPGEF1, CSRNP1,
MID1IP1, NOX4, ICE1, CHD3, FBXL14, LNPEP, TRAF3, JUNB, ATP6V0D1, LRRC39, AGFG1, TBC1D2B, PI4KB, NOP53, HPS6, EEIG1, UPF1, TRRAP, HERC1, AKAP13, TMC8, GFY, KLF9, OSBPL8, TGOLN2,
SMARCA2, PCNX1, SPTY2D1, PLEKHA2, CTC-412M14.5, NUFIP2, RASA3, MTMR1, CUL9, UTRN, ARHGAP45, TLN1, FOSL2, GPR174, MLLT6, HIPK3, AC013264.1, HECA, ATM, EGR4, ZFP91, CH17-472G23.1, AFF4, BTG2, TGFBR2,
KDM5C, ANKLE2, CTD-2207O23.3, YBX3P1, GGA3, NR3C1, MAFK, VPS13D, MYO9B, VCPIP1, ZNF592, BIRC6, SF1, ARHGEF18, GNA13, HTT, PLEKHM2, CRTC3, JOSD1, ARHGAP4, DYRK1A, PARP4, RNF213, ARFGEF2, NIN,
AP5Z1, TMEM185B, NOP9, MAPKAPK2, MED13, SYK, UHMK1, BRD2, CARMIL2, GRK2, CH17-472G23.4, NFATC1, GRK6, HUWE1, MYH9, EHBP1L1, SLC7A6, GVINP1, KAT6A, TATDN2, RP11-488L18.4, ZNF646, AP000350.10, STRN, ARHGEF1,
ZBED6, CTD-2014N11.1, UBE3C, ANAPC2, NDUFS5P1, EIF4A2, MACF1, PLCL2, GHSR, RP11-457M11.6, EFCAB14, KIF13A, ZNF148, FAM120A, FAM91A1, NR1D2, REXO1, CLEC14A, ITPKB, AC012358.4, WNK1, DGKD, RASSF5, TEP1, PKD1P1,
MID2, RP11-129B9.2, GCN1, FOXK1, MYCBP2, DENND11, NOTCH2, KSR2, IL10RA, TCF20, FYCO1, SEPTIN9, SLC12A6, CD5, TMEM129, CNOT1, PKN1, RP11-641C17.1, ERBIN, FLII, CICP14, WASHC2C, ERAP1, RP11-632K20.7, CDK17,
RBM15, NCKAP1L, AC006987.6, LA16C-360H6.2, TIPARP, FBRS, WAC, RBL2, PRPF8, RAB26, SLC38A10, SART1, RELT, KLF2, SBF1, UBR4, DHX37, CHPF2, PIEZO1, SPPL2B, MAP3K5, RASGRP2, VPS52, MYO1E, SLC49A4,
RANBP2, RORC, SETD7, ELL, MAP3K3, DNM2, DOCK11, HSD3BP4, AHCTF1, EPC1, MECP2, SRMS, PPP1R16B, MYO1G, WASHC2FP, BCL9L, NSD1, SUPT6H, WDR26, ZC3H11A, RAI1, PTP4A2, ARAP2, EIF2AK3, TAGAP
